Gene list: Spastic Paraplegia
Species: Homo sapiens
Database: Enrichr library DisGeNET
Set type: genes associated with a disease
Resource: https://www.disgenet.org

Genes (113):
ABCD1, ALDH18A1, ALDH3A2, ALS2, AMPD2, AP4B1, AP4E1, AP4M1, AP4S1, AP5Z1, ARG1, ARL6IP1, ATL1, ATL3, ATN1, ATP13A2, ATP2B4, BIVM-ERCC5, BSCL2, C19orf12, CACNA1D, CALM1, CALM2, CALM3, CAMKMT,
CAPN1, CAPN3, CCT5, CPT1C, CYP2U1, CYP7B1, DDHD1, DDHD2, DSTYK, DYNC1H1, ENOPH1, EPB41L4A, ERCC5, ERLIN2, FA2H, FARS2, GALC, GAN, GBA2, GBE1, GCH1, GFAP, GJC2, GLRX5, GRID2,
HSD17B6, HSPD1, IBA57, IFT122, IMMT, KIDINS220, KIF1A, KIF1C, KIF5A, KLC2, KRIT1, L1CAM, LAMB1, LYST, MTRFR, NFU1, NIPA1, NKX1-1, NRCAM, NT5C2, PAX3, PDHX, PDXP, PEX3, PLP1,
PNPLA2, PNPLA6, PRDX5, PSEN1, PTHLH, REEP1, REEP2, RTN2, S100A4, SACS, SLC16A2, SLC30A6, SLC33A1, SPART, SPAST, SPG11, SPG16, SPG21, SPG24, SPG7, SPTLC1, ST14, STATH, STUB1, STXBP1,
TAPBPL, TECPR2, TFG, TH, TOE1, TXNRD1, UCHL1, VAMP1, VCP, VPS37A, WASHC5, ZFYVE26, ZFYVE27
